Escherichia coli SMS-3-5: curated Gene Ontology annotations
Source: UniProt-GOA
Evidence codes: ISS sequence or structural similarity

S-(hydroxymethyl)glutathione dehydrogenase (NAD+) activity (molecular function, GO:0106322)
- frmA (S-(hydroxymethyl)glutathione dehydrogenase): enables, ISS

S-(hydroxymethyl)glutathione dehydrogenase (NADP+) activity (molecular function, GO:0106321)
- frmA: enables, ISS

S-nitrosoglutathione reductase (NADH) activity (molecular function, GO:0080007)
- frmA: enables, ISS

alcohol dehydrogenase (NAD+) activity (molecular function, GO:0004022)
- frmA: enables, ISS

alpha,alpha-trehalose-phosphate synthase (UDP-forming) activity (molecular function, GO:0003825)
- otsA (Trehalose-6-phosphate synthase): enables, ISS

glycerol kinase activity (molecular function, GO:0004370)
- glpK (Glycerol kinase): enables, ISS

magnesium ion binding (molecular function, GO:0000287)
- cof (HMP-PP phosphatase): enables, ISS

phosphatase activity (molecular function, GO:0016791)
- cof: enables, ISS

protein homodimerization activity (molecular function, GO:0042803)
- hemF (Oxygen-dependent coproporphyrinogen-III oxidase): enables, ISS

glycerol metabolic process (biological process, GO:0006071)
- glpK: involved in, ISS

cytoplasm (cellular component, GO:0005737)
- frmR (Transcriptional repressor FrmR): located in, ISS
- frmA: located in, ISS

plasma membrane (cellular component, GO:0005886)
- lsrA (Autoinducer 2 import ATP-binding protein LsrA): located in, ISS
